Organism: Homo sapiens
Source: miEAA, miRPathDB GO Molecular function mature

microRNAs (30):
- hsa-miR-4302
- hsa-miR-6875-5p
- hsa-miR-6772-3p
- hsa-miR-483-5p
- hsa-miR-7112-5p
- hsa-miR-6733-3p
- hsa-miR-486-3p
- hsa-miR-4504
- hsa-miR-4268
- hsa-miR-3907
- hsa-miR-4697-3p
- hsa-miR-6873-5p
- hsa-miR-6743-5p
- hsa-miR-6778-5p
- hsa-miR-4763-3p
- hsa-miR-423-5p
- hsa-miR-4448
- hsa-miR-7845-5p
- hsa-miR-657
- hsa-miR-6804-5p
- hsa-miR-4688
- hsa-miR-1233-5p
- hsa-miR-3944-5p
- hsa-miR-3665
- hsa-miR-3126-5p
- hsa-miR-6801-5p
- hsa-miR-3184-5p
- hsa-miR-1207-5p
- hsa-miR-4756-5p
- hsa-miR-542-3p

microRNA set: phosphoglycerate mutase activity
